Organism: Caenorhabditis elegans
Source: Gene Ontology annotations
Aspect: biological process
Evidence codes: IEA electronic annotation

Genes annotated directly (3):
- C47E12.3 (alpha-1,2-Mannosidase): involved in, IEA
- F10C2.5 (alpha-1,2-Mannosidase): involved in, IEA
- ZC506.1 (alpha-1,2-Mannosidase): involved in, IEA

GO term: endoplasmic reticulum mannose trimming
Any protein alpha-1,2-demannosylation that takes place in the endoplasmic reticulum quality control compartment (ERQC).
Identifier: GO:1904380
Synonyms: ER mannose trimming; ER protein alpha-1,2-demannosylation; protein alpha-1,2-demannosylation in endoplasmic reticulum; protein alpha-1,2-demannosylation in endoplasmic reticulum quality control compartment; protein alpha-1,2-demannosylation in ER; protein alpha-1,2-demannosylation in ER quality control compartment
Parent terms: is a protein alpha-1,2-demannosylation
